GO term: gamma-secretase complex
Species: Drosophila melanogaster
Database: Gene Ontology annotations
Description: A protein complex that has aspartic-type endopeptidase activity and contains a presenilin catalytic subunit (either PSEN1 or PSEN2), an APH1 subunit (multiple genes and splice variants exist), nicastrin (NCT), and presenilin enhancer (aka PEN-2 or Psenen), as the core complex. Variants of the complex with different subunit compositions differ in localization and specific substrates. Additionally, variants of the complex exist that contain a additional regulatory subunit as well as the four core subunits; known regulatory subunits include gamma-secretase-activating protein (aka gSAP), TMP1 (aka TMED10), and CD147 antigen (aka basigin). Gamma-secretase cleaves type I transmembrane protein substrates, including the cell surface receptor Notch and the amyloid-beta precursor protein.
Identifier: GO:0070765
Synonyms: presenilin complex
Parent terms: is a plasma membrane protein complex; is a catalytic complex
Aspect: cellular component
Evidence codes: IBA biological aspect of ancestor; IDA direct assay; IPI physical interaction

Genes annotated directly (4):
- aph-1 (anterior pharynx defective 1): part of, IDA PMID:12660785; IPI PMID:12660785; IPI with Nct, pen-2, Psn PMID:20421416; IBA
- pen-2 (presenilin enhancer): part of, IDA PMID:12660785; IPI PMID:12660785; IPI with aph-1, Nct, Psn PMID:20421416; IBA
- Psn (Presenilin): part of, IDA PMID:12660785; IPI PMID:12660785; IPI with aph-1, Nct, pen-2 PMID:20421416; IBA
- Nct (Nicastrin): part of, IDA PMID:12660785; IPI PMID:12660785; IPI with aph-1, pen-2, Psn PMID:20421416
